chromosome, centromeric core domain
Rattus norvegicus, Gene Ontology annotations

The innermost portion of the centromeric region of a chromosome, encompassing the core region of a chromosome centromere and the proteins that bind to it.

Identifier: GO:0034506
Synonyms: chromosome, centromeric core region
Parent terms: is a chromosomal region; part of chromosome, centromeric region
Child terms with annotated genes: CENP-A containing chromatin (40)
Aspect: cellular component
Evidence codes: IEA electronic annotation; ISO sequence orthology

Genes annotated directly (1):
- Rcc2 (regulator of chromosome condensation 2): located in, IEA; ISO

Further genes annotated to more specific terms (40):
Cenpa, H2ac1, H2ac10, H2ac12, H2ac18, H2ac20, H2ac21, H2ac23, H2ac25, H2ac4, H2aj, H2ax, H2bc12, H2bc12l1, H2bc14, H2bc18, H2bc21, H2bc27, H2bc3, H2bc6, H2bc8, H2bcl1, H2bcl2, H3f3al3, H4c1,
H4c14, H4c8, H4cl1, Hist1h2ac, Hist1h2af, Hist1h2ah, Hist1h2ai, hist1h2ail2, Hist1h2al1, Hist1h2an, Hist1h2ao, Hist1h2bo, Hist1h2bq, Hist2h2aa2, LOC100910554
